# ICD10:M35

Organism: Homo sapiens
Source: DISEASES (Jensen lab), knowledge channel; confidence from 1 to 5

Genes annotated directly (4):
- TTR (transthyretin): confidence 3, AmyCo
- SAA1 (serum amyloid A1): confidence 4, AmyCo
- SAA2 (serum amyloid A2): confidence 4, AmyCo
- HLA-B (major histocompatibility complex, class I, B): confidence 5, MedlinePlus
